# alvocidib

Organism: Homo sapiens
Source: Harmonizome dataset CTD Gene-Chemical Interactions
Set type: chemical
Association: gene-chemical associations by manual literature curation
Measurement: association by literature curation

Genes (55):
- MAPK14 (mitogen-activated protein kinase 14)
- MCL1 (MCL1 apoptosis regulator, BCL2 family member)
- BIRC3 (baculoviral IAP repeat containing 3)
- NFKBIA (NFKB inhibitor alpha)
- JUN (Jun proto-oncogene, AP-1 transcription factor subunit)
- CRKL (CRK like proto-oncogene, adaptor protein)
- CCND1 (cyclin D1)
- TNFSF10 (TNF superfamily member 10)
- CYCS (cytochrome c, somatic)
- CCNB1 (cyclin B1)
- MAPK3 (mitogen-activated protein kinase 3)
- H2AX (H2A.X variant histone)
- BID (BH3 interacting domain death agonist)
- PARP1 (poly(ADP-ribose) polymerase 1)
- TP53 (tumor protein p53)
- CDK5 (cyclin dependent kinase 5)
- CCNE1 (cyclin E1)
- MAPK8 (mitogen-activated protein kinase 8)
- CASP3 (caspase 3)
- KIT (KIT proto-oncogene, receptor tyrosine kinase)
- CDK2 (cyclin dependent kinase 2)
- ABL1 (ABL proto-oncogene 1, non-receptor tyrosine kinase)
- BIRC5 (baculoviral IAP repeat containing 5)
- HTRA2 (HtrA serine peptidase 2)
- CASP9 (caspase 9)
- DIABLO (diablo IAP-binding mitochondrial protein)
- XIAP (X-linked inhibitor of apoptosis)
- BCL2L1 (BCL2 like 1)
- CDKN1A (cyclin dependent kinase inhibitor 1A)
- AIFM1 (apoptosis inducing factor mitochondria associated 1)
- CASP8 (caspase 8)
- POLR2A (RNA polymerase II subunit A)
- STAT3 (signal transducer and activator of transcription 3)
- BAG1 (BAG cochaperone 1)
- CDK1 (cyclin dependent kinase 1)
- CDK4 (cyclin dependent kinase 4)
- MAPK1 (mitogen-activated protein kinase 1)
- MDM2 (MDM2 proto-oncogene)
- BCL2 (BCL2 apoptosis regulator)
- LYN (LYN proto-oncogene, Src family tyrosine kinase)
- BAX (BCL2 associated X, apoptosis regulator)
- MAP2K4 (mitogen-activated protein kinase kinase 4)
- CDKN1B (cyclin dependent kinase inhibitor 1B)
- CFLAR (CASP8 and FADD like apoptosis regulator)
- PAWR (pro-apoptotic WT1 regulator)
- PYGB (glycogen phosphorylase B)
- E2F1 (E2F transcription factor 1)
- BAD (BCL2 associated agonist of cell death)
- PCNA (proliferating cell nuclear antigen)
- PYGL (glycogen phosphorylase L)
- CCNA2 (cyclin A2)
- RB1 (RB transcriptional corepressor 1)
- AKT1 (AKT serine/threonine kinase 1)
- RBL1 (RB transcriptional corepressor like 1)
- TNF (tumor necrosis factor)

Link: http://ctdbase.org/detail.go?type=chem&acc=C077990
